Organism: Homo sapiens
Source: DIANA-TarBase v9

Targets supported by Chimeric fragments (1):
- HLCS (holocarboxylase synthetase)

Targets supported by Chimeric fragments, PAR-CLIP (1):
- CNOT6 (CCR4-NOT transcription complex subunit 6)

Targets supported by HITS-CLIP (370):
GLOD4, PIK3R1, CACTIN, ARHGAP44, GRIA2, CAST, RNF149, DAAM1, CACNA1E, LRRC4, ITCH, RAB21, PEG3, DCAF11, RGS4, ARMC6, EPC2, SERPINB1, STK26, SV2B, RNF34, PCSK7, SPECC1, MED14, ENSG00000264187,
KPNA1, TAMM41, NXN, KCNC2, NR3C1, LACTB, BCL11B, GGNBP2, TARDBP, RAB3B, KDM5B, UBE4B, MTMR10, MRPS21, CNOT11, BTBD3, CPS1, RPL8, POLH, STAU1, RWDD4, SCN8A, SMOC1, MAT2A, SPCS2,
BRWD3, ENSG00000261611, TAGLN3, TNRC6B, PDK3, SOCS5, SNX25, CELSR2, MIDEAS, POLB, TNC, SELENOM, NRP2, GABRA3, BSN, NRDC, NR2F1, CCNC, ETS1, TAX1BP1, MON2, SRGAP1, NRCAM, ISOC1, CCDC71L,
CHST10, RCOR3, RICTOR, SREBF2, SP4, MAPK1, ERBB2, ECPAS, SLITRK3, TGFBR1, MARCHF6, DYNLL1, RFFL, SQLE, MLLT6, ACBD5, OSBPL5, NUP98, SLC2A13, C2CD5, RASA1, PCSK2, MRE11, SEL1L, KLHL27,
RPRD2, DOT1L, ZNF652, STT3B, DOLPP1, PNMA8A, NUP160, CAPZA1, ATAD3A, STEEP1, ABCA10, SNRNP27, CAMK2N1, ARSB, ENO1, EEF1G, UBA6, UGT8, SGSM1, DLGAP1, MED30, TBK1, ARNT2, TCEA2, POLR3F,
NUAK1, SLC43A2, ATF1, ATXN7L3, JARID2, ROCK2, JAKMIP2, PLPPR5, TLK1, COG1, HOOK3, AFF3, SORL1, ATL2, SPATA18, GALNT13, DEK, POLDIP3, HAT1, PLXNA4, ENSG00000255508, SOX6, AGRN, VPS13D, HSPA4,
PADI2, PIGQ, ARHGEF9, DBT, NR2C2, PSMA2, TMEM237, PRDM2, ZNF331, STXBP1, MIGA1, HTT, INTS6, CHD5, VPS8, ENSG00000256646, RAPGEFL1, KDM1B, CACNA2D2, PPP3CB, IPO8, SGMS1, GSN, PIKFYVE, POGLUT3,
ANAPC2, HOMER1, NOMO2, SP2, ADAM17, EFHD1, CUL5, NTRK2, PGM3, CSTF1, UBXN7, GIT2, ANTXR1, ZNFX1, FBN1, PRDM5, CHMP5, FBXW2, ENSG00000251537, ALCAM, UBQLN2, GMPS, CELF2, NWD1, CDC7,
KANK4, PIAS1, EIF5, NUMA1, RBP4, GATAD2B, ARHGAP12, ENSG00000285542, LRP1, HDAC9, UBR2, RAP1GDS1, APPBP2, ZNF615, RNF24, PCDH9, PPIB, ZNF407, TMEM33, APBB2, ARHGAP35, NFIB, KIF5A, GABRB3, HS3ST4,
AGT, DLG1, SLC4A4, GSTCD, KAT6B, GOLGA5, ELP6, USP28, VHL, TMEM9, ARHGEF12, MYOM2, CTNND2, OBSL1, MED29, MYO1B, PLTP, LRRTM2, SWAP70, ZYX, UBN2, GFAP, BPTF, SLC44A1, FNDC3A,
NMT2, DAP, ABTB3, PDPK1, KCNJ2, TSC22D2, MRPL38, CHD8, ZNF687, CDYL, DSCAML1, CREBRF, PIAS3, VPS13A, PNP, ARHGAP26, PACSIN1, MYL7, NQO1, MRPL52, MIS18BP1, ANKRD17, ARHGAP5, GOLGA1, IFFO2,
RASSF10, GOLPH3, NSD3, TIMCC, GTF2H5, SRPK1, PIGT, GATB, CAMLG, WNK3, PARP2, FBXW7, FNIP2, PTPN12, GLS, MEX3C, KIF1B, SUCLG1, UGP2, TANK, LAMB2, SLC31A1, SUPT6H, DENND4C, RRP36,
CCDC22, KIF21A, PALLD, NDRG1, MNAT1, RNF14, METAP2, CNOT6L, ACTN2, STRN3, CCNB1, HNRNPC, CNTNAP1, ABI3BP, HSPA4L, ABHD17B, DNAJC6, MDK, KIDINS220, ATXN2, TRIM47, FLCN, WIPI2, ENSG00000289517, MTMR9,
CNTN1, SUCO, NUP54, INO80D, KIF5C, PPID, RRN3, FHIP2A, SLC12A7, DOCK3, MAGI3, ALDH1B1, ASXL2, EIF2S1, TNR, UBQLN1, SBF2, GAB2, ABCB8, DCHS1, TRIM16, RIT1, VIPAS39, CDK19, SLC5A3,
UTP3, LUZP1, SYBU, EPS15, MORC3, DMXL2, NLGN1, SLC4A10, ZER1, ERCC6L2, SCAMP1, ENSG00000289720, KIF2A, RABGAP1, SERINC5, TTC13, ELMOD1, LARP1B, MED23, RNMT

Targets supported by HITS-CLIP, PAR-CLIP (134):
- ACACA (acetyl-CoA carboxylase alpha)
- ACVR1B (activin A receptor type 1B)
- ADGRA3 (adhesion G protein-coupled receptor A3)
- ALDH2 (aldehyde dehydrogenase 2 family member)
- ANP32A (acidic nuclear phosphoprotein 32 family member A)
- ARHGAP21 (Rho GTPase activating protein 21)
- ARHGDIA (Rho GDP dissociation inhibitor alpha)
- ARID4B (AT-rich interaction domain 4B)
- BAZ2A (bromodomain adjacent to zinc finger domain 2A)
- BCL9 (BCL9 transcription coactivator)
- BIRC6 (baculoviral IAP repeat containing 6)
- BOD1L1 (biorientation of chromosomes in cell division 1 like 1)
- BRD4 (bromodomain containing 4)
- CAMTA1 (calmodulin binding transcription activator 1)
- CCT5 (chaperonin containing TCP1 subunit 5)
- CDC34 (cell division cycle 34, ubiquitin conjugating enzyme)
- CEP350 (centrosomal protein 350)
- CLIP1 (CAP-Gly domain containing linker protein 1)
- CLTC (clathrin heavy chain)
- CNPY3 (canopy FGF signaling regulator 3)
- CTR9 (CTR9 component of Paf1/RNA polymerase II complex)
- DDOST (dolichyl-diphosphooligosaccharide--protein glycosyltransferase non-catalytic subunit)
- DHX30 (DExH-box helicase 30)
- DLG5 (discs large MAGUK scaffold protein 5)
- DNMBP (dynamin binding protein)
- DROSHA (drosha ribonuclease III)
- DSP (desmoplakin)
- DST (dystonin)
- DSTYK (dual serine/threonine and tyrosine protein kinase)
- DYNLL2 (dynein light chain LC8-type 2)
- EDIL3 (EGF like and discoidin domains 3)
- EEA1 (early endosome antigen 1)
- ELF1 (E74 like ETS transcription factor 1)
- EPB41L1 (erythrocyte membrane protein band 4.1 like 1)
- ERBIN (erbb2 interacting protein)
- ERC1 (ELKS/RAB6-interacting/CAST family member 1)
- FAT1 (FAT atypical cadherin 1)
- FKBP8 (FKBP prolyl isomerase 8)
- FNBP4 (formin binding protein 4)
- G3BP1 (G3BP stress granule assembly factor 1)
- GAPVD1 (GTPase activating protein and VPS9 domains 1)
- GNAS (GNAS complex locus)
- HDLBP (high density lipoprotein binding protein)
- HELZ (helicase with zinc finger)
- HIF1A (hypoxia inducible factor 1 subunit alpha)
- HIPK1 (homeodomain interacting protein kinase 1)
- HNRNPK (heterogeneous nuclear ribonucleoprotein K)
- HSD17B10 (hydroxysteroid 17-beta dehydrogenase 10)
- HSP90AA1 (heat shock protein 90 alpha family class A member 1)
- HSPA9 (heat shock protein family A (Hsp70) member 9)
- HUWE1 (HECT, UBA and WWE domain containing E3 ubiquitin protein ligase 1)
- HYOU1 (hypoxia up-regulated 1)
- IARS1 (isoleucyl-tRNA synthetase 1)
- ICA1 (islet cell autoantigen 1)
- ILF2 (interleukin enhancer binding factor 2)
- IPO9 (importin 9)
- KDM2A (lysine demethylase 2A)
- KMT2A (lysine methyltransferase 2A)
- KPNB1 (karyopherin subunit beta 1)
- LMNA (lamin A/C)
- LPGAT1 (lysophosphatidylglycerol acyltransferase 1)
- LRP6 (LDL receptor related protein 6)
- MACROH2A1 (macroH2A.1 histone)
- MAPK14 (mitogen-activated protein kinase 14)
- MAPK8IP3 (mitogen-activated protein kinase 8 interacting protein 3)
- MAPKAP1 (MAPK associated protein 1)
- MECOM (MDS1 and EVI1 complex locus)
- MFN2 (mitofusin 2)
- MTF2 (metal response element binding transcription factor 2)
- MYCBP2 (MYC binding protein 2)
- MYH9 (myosin heavy chain 9)
- MYO18A (myosin XVIIIA)
- MYO9A (myosin IXA)
- NEO1 (neogenin 1)
- NFAT5 (nuclear factor of activated T cells 5)
- NFE2L1 (NFE2 like bZIP transcription factor 1)
- NIBAN2 (niban apoptosis regulator 2)
- NOTCH2 (notch receptor 2)
- NRAS (NRAS proto-oncogene, GTPase)
- NUP155 (nucleoporin 155)
- PAFAH1B1 (platelet activating factor acetylhydrolase 1b regulatory subunit 1)
- PDCD4 (programmed cell death 4)
- PFKFB3 (6-phosphofructo-2-kinase/fructose-2,6-biphosphatase 3)
- PIM1 (Pim-1 proto-oncogene, serine/threonine kinase)
- PIP4K2A (phosphatidylinositol-5-phosphate 4-kinase type 2 alpha)
- POP5 (POP5 ribonuclease P/MRP subunit)
- PPHLN1 (periphilin 1)
- PPP1R12A (protein phosphatase 1 regulatory subunit 12A)
- PPP3CA (protein phosphatase 3 catalytic subunit alpha)
- PPWD1 (peptidylprolyl isomerase domain and WD repeat containing 1)
- PRKDC (protein kinase, DNA-activated, catalytic subunit)
- PRRC2C (proline rich coiled-coil 2C)
- PTP4A2 (protein tyrosine phosphatase 4A2)
- PUM2 (pumilio RNA binding family member 2)
- PWWP2A (PWWP domain containing 2A)
- RAB1B (RAB1B, member RAS oncogene family)
- RAPGEF1 (Rap guanine nucleotide exchange factor 1)
- RBM12B (RNA binding motif protein 12B)
- RFC1 (replication factor C subunit 1)
- RLIM (ring finger protein, LIM domain interacting)
- SEC23B (SEC23 homolog B, COPII component)
- SECISBP2L (SECIS binding protein 2 like)
- SIRT1 (sirtuin 1)
- SKP2 (S-phase kinase associated protein 2)
- SLAIN2 (SLAIN family member 2)
- SLC44A2 (solute carrier family 44 member 2 (CTL2 blood group))
- SMG1 (SMG1 nonsense mediated mRNA decay associated PI3K related kinase)
- SP3 (Sp3 transcription factor)
- SPAG9 (sperm associated antigen 9)
- SPEN (spen family transcriptional repressor)
- SPTAN1 (spectrin alpha, non-erythrocytic 1)
- STX12 (syntaxin 12)
- SYMPK (symplekin scaffold protein)
- SYPL1 (synaptophysin like 1)
- TAF2 (TATA-box binding protein associated factor 2)
- TANC1 (tetratricopeptide repeat, ankyrin repeat and coiled-coil containing 1)
- TANC2 (tetratricopeptide repeat, ankyrin repeat and coiled-coil containing 2)
- TBCD (tubulin folding cofactor D)
- TCP1 (t-complex 1)
- TET2 (tet methylcytosine dioxygenase 2)
- TFG (trafficking from ER to golgi regulator)
- THAP4 (THAP domain containing 4)
- TMEM64 (transmembrane protein 64)
- TNXB (tenascin XB)
- TRIM36 (tripartite motif containing 36)
- TRIP12 (thyroid hormone receptor interactor 12)
- TSN (translin)
- UBA1 (ubiquitin like modifier activating enzyme 1)
- UBE2N (ubiquitin conjugating enzyme E2 N)
- UBE2Z (ubiquitin conjugating enzyme E2 Z)
- UBE4A (ubiquitination factor E4A)
- XPO1 (exportin 1)
- ZBTB4 (zinc finger and BTB domain containing 4)
- ZMIZ1 (zinc finger MIZ-type containing 1)

Targets supported by PAR-CLIP (1319):
AAK1, AAR2, ABCA2, ABCB6, ABCC2, ABCC3, ABCC4, ABCC5, ABL1, ACAT2, ACBD3, ACIN1, ACOT2, ACSL4, ACTB, ACTN1, ACTN4, ACTR2, ACTR3B, ACVR2B, ADAMTSL2, ADCY6, ADCY9, ADD1, ADGRE5,
ADGRL1, ADNP, AGO2, AGO3, AHCYL1, AHDC1, AHNAK2, AHSA1, AIFM2, AKAP12, AKAP8L, AKIRIN1, AKT1, AL590132.1, ALDH3B1, ALG11, ALG2, ALKBH5, ALYREF, ANKHD1-EIF4EBP3, ANKRD11, ANKRD13C, ANKRD40, ANKRD52, ANXA1,
ANXA2, AP3D1, APP, ARCN1, AREL1, ARF6, ARFGEF2, ARFIP2, ARHGAP10, ARHGAP11A, ARHGAP29, ARHGAP39, ARHGEF15, ARHGEF17, ARHGEF2, ARID1A, ARID2, ARID5B, ARIH1, ARIH2, ARK2N, ARL5B, ARL8B, ARPC2, ARPIN,
ASCC1, ASH1L, ASH2L, ASNS, ATG3, ATP11A, ATP1B1, ATP2A2, ATP2B1, ATP5F1A, ATP5F1B, ATP5ME, ATP5PB, ATP6V0E2, ATP9B, ATRAID, ATXN1L, ATXN7L2, AUNIP, AUP1, AURKAIP1, AXL, BACH2, BAG6, BAHCC1,
BAHD1, BAK1, BAZ1B, BCAP31, BCAR3, BCAS4, BCL2L11, BECN1, BLOC1S2, BLTP2, BLTP3B, BOD1, BRCC3, BRD2, BRD8, BRF1, BTBD6, BTBD7, BTF3, BTG3, BUB1B, BUB3, C12orf57, C5orf24, C6orf132,
CABIN1, CABLES1, CAD, CADM4, CALM1, CAMSAP3, CANX, CAP1, CAPRIN1, CAV2, CAVIN1, CBR4, CBX4, CC2D1A, CCDC110, CCDC174, CCDC186, CCDC43, CCDC47, CCDC50, CCDC6, CCDC81, CCDC85C, CCDC86, CCDC88C,
CCN1, CCNG1, CCNK, CCNT1, CCNT2, CCT3, CCT7, CD44, CDC42, CDC42SE2, CDC5L, CDCP1, CDH24, CDK1, CDK10, CDK11B, CDK12, CDK13, CDK4, CDKN1A, CDR2L, CELF1, CELSR1, CELSR3, CEMIP2,
CENPW, CEP250, CEP78, CEP83, CEP97, CERT1, CFL1, CHD1, CHD2, CHD3, CHD4, CHMP2B, CHMP4B, CHMP4C, CHMP7, CHPF, CHPF2, CHRNA7, CHSY1, CIT, CITED2, CKAP5, CLASRP, CLCC1, CLINT1,
CLK1, CLK2, CLMN, CLPB, CLPTM1, CLTA, CLUH, CMIP, CMTM4, CNN2, CNN3, CNOT1, CNOT12, CNOT3, CNOT7, CNP, COBL, COMT, COPS4, COPS7A, COPS7B, COX15, COX8A, CPA4, CPAP,
CPSF1, CPSF7, CREB3L2, CREBBP, CREBZF, CRLF1, CRYZ, CSF3, CSNK1A1, CSNK1D, CSNK1E, CSNK2A1, CSTF2T, CTC1, CTCF, CTDSPL2, CTNNA1, CTNNB1, CTSA, CUX1, CXXC1, DAB2IP, DCAF12, DCAF7, DCBLD2,
DCLRE1A, DCLRE1B, DCP2, DCTN6, DDA1, DDI2, DDR1, DDX17, DDX20, DDX23, DDX24, DDX39A, DDX42, DDX50, DDX54, DEF6, DENND4B, DENND6A, DHCR24, DHX15, DHX16, DHX36, DHX8, DIDO1, DIPK2A,
DIS3L, DKC1, DLGAP4, DMPK, DMRT3, DMWD, DNAJB12, DNAJB6, DNAJB9, DNAJC3, DNAJC7, DNAJC9, DNM2, DNMT1, DNPEP, DNTTIP1, DOCK10, DPH2, DR1, DSG2, DTX3L, DUOX1, DUSP16, DUSP8, DVL2,
DYNC1H1, DYRK1A, E2F5, E2F7, ECE1, ECH1, EDC3, EDEM3, EEF1A1, EEF1B2, EEF2, EHD1, EIF1, EIF2AK3, EIF3A, EIF3B, EIF3E, EIF3G, EIF3J, EIF4A1, EIF4A3, EIF4B, EIF4G1, EIF4G2, ELAVL1,
ELK4, ELOA, ELOVL2, EMC1, EMC6, ENSG00000173867, ENSG00000198211, ENSG00000284292, EP300, EPHA6, EPHB4, EPHX1, EPS8L2, EREG, ERH, ERI3, ERP29, ESD, ETV6, EVPL, EXO1, EXOSC2, EXOSC9, EZR, FADS2,
FAF1, FAF2, FAM120A, FAM171B, FAM193B, FAM219A, FAM89A, FANCE, FANCF, FASN, FASTKD4, FBRS, FBXL15, FBXL18, FBXL5, FBXO11, FBXO31, FBXO38, FBXO41, FEM1C, FEN1, FERMT2, FH, FIP1L1, FIS1,
FKBP3, FLNA, FLNB, FN1, FNDC3B, FOSL1, FOSL2, FOXJ2, FOXJ3, FOXK1, FOXK2, FOXN2, FOXO1, FOXP1, FRAS1, FRS2, FRYL, FSCN1, FURIN, FUS, FZD8, GAA, GABARAPL1, GABRD, GABRQ,
GADD45A, GALNS, GAN, GAPDH, GATAD2A, GBF1, GCC2, GCN1, GCOM1, GDI1, GET3, GET4, GIGYF1, GIGYF2, GLG1, GNAI3, GNL1, GNL2, GNL3, GOLGA2, GPATCH2L, GPI, GPR158, GRSF1, GSDMA,
GSE1, GSTP1, GTF3C2, GTF3C4, GTPBP1, GTPBP10, GUK1, H3-3B, H4C2, H4C4, H4C5, HCCS, HCFC1, HDAC7, HDGF, HDHD5, HECTD1, HELZ2, HERC2, HERC3, HERC4, HEXIM1, HGS, HIVEP2, HM13,
HMG20B, HMGB1, HMGCS1, HMGXB3, HMGXB4, HNRNPA2B1, HNRNPAB, HNRNPDL, HNRNPH1, HNRNPH2, HNRNPH3, HNRNPM, HNRNPR, HNRNPU, HNRNPUL1, HOXA3, HOXA5, HSD3B7, HSP90AB1, HSP90B1, HSPA5, HSPA8, HSPG2, HYCC2, ICMT,
IDI1, IGF2BP2, IGF2BP3, IGFBP2, IGFBP4, IGHMBP2, IKZF5, ILF3, ILK, IMPDH2, INF2, INO80E, INPPL1, INTS1, INTS11, IP6K1, IPMK, IPO11, IPO5, IPO7, IQCH, IQGAP1, IRAK1, IRF2BP2, IRF5,
IRS1, IRS2, ISCA1, ITGA3, ITGA5, ITGB1, ITGB4, IVD, IWS1, JADE2, KANSL1, KANSL2, KATNB1, KBTBD2, KCNH6, KCNQ1, KCTD2, KDM3B, KDM6B, KHDRBS1, KHSRP, KIAA0232, KIF16B, KIF1C, KIF20A,
KIF3B, KIF5B, KIFC1, KITLG, KLC2, KLF13, KLF6, KLHL28, KMT2B, KMT2C, KMT2D, KMT2E, KPNA2, KRI1, KXD1, KYAT3, LAMA5, LAMB3, LAMC1, LAP3, LARP1, LARP4B, LASP1, LCOR, LDB1,
LDHB, LDLR, LETM1, LGALS8, LHX5, LIMA1, LINC03040, LLGL2, LMAN1, LMNB1, LMNB2, LMO3, LMTK2, LOC112694756, LOC128125822, LPCAT1, LRFN1, LRIG3, LRRC4B, LRRC59, LRRC8D, LRRFIP1, LSM11, LSM5, LUC7L2,
LUC7L3, MACF1, MANEAL, MAP1B, MAP1LC3B, MAP1S, MAP3K10, MAP3K9, MAP4, MAPK1IP1L, MAPK7, MAPK8IP2, MARK3, MATR3, MAVS, MBD6, MBNL1, MCL1, MCM2, MCM3, MCM3AP, MCM4, MDN1, ME1, MEA1,
MED1, MED13, MEF2C, MEPCE, MEX3A, MFAP1, MFHAS1, MGA, MGAT1, MIB1, MICAL3, MICALL1, MIDN, MIER3, MIMS1, MINK1, MLEC, MLLT1, MLXIP, MMGT1, MMP24, MMS19, MPRIP, MRPL3, MRPL42,
MRPL49, MRPS18B, MRPS30, MSANTD7, MSH2, MSH6, MSL1, MSL2, MSX1, MT-CO3, MT-ND4, MTA2, MTCL2, MTF1, MTM1, MTMR3, MTMR4, MTOR, MTRR, MUC20, MUC5B, MYBL1, MYBL2, MYBPC1, MYCBP,
MYH10, MYL12A, MYL6, MYNN, MYO19, MYO1C, MYO5B, MYO9B, NAA30, NAA60, NACA, NACC1, NAGK, NAP1L1, NASP, NCAPD2, NCAPG, NCDN, NCLN, NCOA5, NCOA6, NCOA7, NDUFA10, NDUFS4, NDUFV3,
NECTIN1, NELFCD, NEMP1, NET1, NF2, NFIC, NFIX, NFKBIA, NFYC, NHSL3, NKRF, NME1, NOLC1, NOM1, NOP56, NOTCH1, NPAT, NPLOC4, NR1D2, NR1H2, NR6A1, NRM, NRP1, NSD2, NT5E,
NUCKS1, NUCLEOLIN, NUDT3, NUFIP2, NUP205, NUP210, NUP50, NUP58, NUP62, NUP93, NUSAP1, NXF1, OBSCN, ODC1, OGA, OS9, OSBP, OSGIN1, OSTM1, OXA1L, OXCT1, P4HB, PA2G4, PABPC3, PACC1,
PAIP2, PAK6, PALM2AKAP2, PANK2, PAPOLA, PAPSS1, PAQR7, PARD6B, PARP1, PAXBP1, PBX3, PCBD1, PCGF2, PCNX3, PDCD6IP, PDCL3, PDE7A, PDHA1, PDHB, PDHX, PDIA4, PDP2, PDXK, PDZD8, PEDS1-UBE2V1,
PELI1, PELP1, PEX26, PEX5, PFKP, PFN1, PHF12, PHF3, PHF8, PHLDB1, PHLDB2, PHLPP2, PHPT1, PHRF1, PI4KB, PIEZO1, PIK3R2, PIM3, PIP5K1A, PITPNM3, PKD1, PKM, PKN1, PKN2, PKP1,
PKP3, PLAGL2, PLAU, PLCB3, PLD2, PLEC, PLEKHF2, PLEKHM2, PLXNB2, PMM2, PNMA1, PNN, PNPLA2, POC5, POLD1, POLG, POLK, POLR1A, POLR1C, POLR1G, POLR2A, POLR2B, POLR2E, POLR3D, POLRMT,
POTEE, PPFIA1, PPIG, PPM1G, PPP1CB, PPP1R13L, PPP1R15B, PPP1R16A, PPP1R18, PPP2R1A, PPP2R2A, PPP2R3A, PPP2R5D, PPP4R3A, PPP5C, PPP6R1, PPP6R3, PPRC1, PPTC7, PRCC, PRELID3B, PRKACA, PRKAR1A, PRKCD, PRKRIP1,
PRMT3, PROCR, PRPF19, PRPF31, PRPF38B, PRPF39, PRPF8, PRR12, PRRC2A, PRRC2B, PSAP, PSAT1, PSMA1, PSMA7, PSMB2, PSMB5, PSMC3, PSMC3IP, PSMC4, PSMD11, PSMD13, PSMD2, PSMD3, PSMD6, PSMD7,
PSMD8, PSME3, PSME3IP1, PSMG4, PSPC1, PTBP1, PTCD3, PTCH1, PTCHD1, PTPA, PTPMT1, PTPN21, PTPN22, PTPN23, PTPRF, PTPRG, PUF60, PUM1, PURA, PURB, PUS3, PVR, PYGL, QRICH1, QRSL1,
RAB10, RAB11A, RAB11FIP5, RAB14, RAB35, RAB4A, RAB5B, RAB5C, RAB6A, RAB7A, RABL6, RAC1, RACGAP1, RAD23B, RAD54B, RAI1, RAN, RAPGEF2, RAPGEF6, RASL11A, RASSF3, RAVER1, RBBP4, RBBP5, RBM10,
RBM14, RBM15, RBM23, RBM25, RBM26, RBM33, RBM47, RBM48, RBM8A, RBMX2, RC3H1, RC3H2, RCC2, RDX, RELA, RERE, REV1, REV3L, RFX1, RFX7, RFXANK, RGP1, RGS10, RGS3, RHOB,
RIC1, RIF1, RIMS3, RIN2, RIPK1, RIPOR1, RMI2, RNF111, RNF139, RNF19A, RNF19B, RNF26, RNF38, RNF4, RNF40, RORA, RPIA, RPL14, RPL18, RPL22L1, RPL26, RPL37A, RPL4, RPL5, RPL7A,
RPN1, RPS23, RPS6, RPS6KB1, RRAGD, RRM2, RTF1, RTN4, RUNX3, RUSC2, RXRA, S100A10, S100A16, SACK1D, SAFB, SAMD4B, SARS1, SART1, SCAF11, SCAF4, SCCPDH, SCMH1, SCRIB, SDC1, SDE2,
SDF4, SDHB, SDHC, SDK1, SEC16A, SEC24C, SEMA4C, SENP5, SEPTIN2, SERINC1, SERTAD2, SESN1, SET, SETD1A, SETD1B, SETD5, SETD7, SETDB1, SEZ6L2, SF1, SF3A1, SF3B1, SFPQ, SFSWAP, SH2B1,
SH3BP5L, SHANK3, SHC1, SHPRH, SIAH1, SIK3, SIN3A, SIN3B, SIPA1L1, SIPA1L3, SKIL, SLC16A1, SLC17A6, SLC25A25, SLC25A28, SLC25A3, SLC25A36, SLC25A6, SLC35A2, SLC35B1, SLC35E4, SLC41A1, SLC4A2, SLC7A5, SMAD2,
SMAD3, SMARCA5, SMARCB1, SMARCC2, SMARCD2, SMARCE1, SMC4, SMCHD1, SMCR8, SMG7, SMNDC1, SMPD1, SNRPA, SNRPB, SNRPC, SNRPD3, SNW1, SNX18, SNX3, SNX33, SNX7, SOD1, SON, SOS1, SPAG5,
SPAG7, SPATA2, SPATA20, SPINT2, SPPL3, SPRY4, SPTBN1, SPTLC1, SQOR, SQSTM1, SRCAP, SRCIN1, SREK1, SRM, SRP19, SRPRA, SRRM2, SRRT, SRSF1, SRSF11, SRSF4, SRSF5, SSH2, SSU72, ST14,
ST6GALNAC6, STAG2, STARD3, STARD3NL, STAT3, STK11, STK35, STK38L, STK4, STOML2, STRN4, STT3A, SUCLA2, SUPT16H, SUPT20H, SUPT7L, SURF4, SUSD6, SYNCRIP, SYNE2, SYNGR1, SYTL1, SYTL4, TAB1, TAF12,
TAF15, TAF3, TAF5L, TAF7, TALDO1, TANGO6, TAOK1, TAOK2, TARS2, TASOR2, TBC1D13, TBC1D24, TBC1D4, TBC1D9B, TBCC, TCF3, TEAD4, TET3, TFAP2A, TFAP2C, TGFBR3, TGM2, TGOLN2, THADA, THAP6,
THBS1, THUMPD1, TIAL1, TIMM50, TIMP2, TIRAP, TJP1, TKT, TM9SF3, TMBIM6, TMCO1, TMED2, TMED7, TMEM11, TMEM132A, TMEM259, TMEM59, TMEM62, TMEM63B, TMOD3, TMX3, TNFRSF1A, TNIK, TNKS, TNKS2,
TNNT2, TNPO3, TNRC18, TNRC6C, TOP2A, TOPBP1, TOPORS, TOR1AIP1, TOX4, TP53BP2, TPD52L2, TPM2, TPM4, TPR, TPT1, TPX2, TRA2B, TRAF7, TRAP1, TRAPPC2L, TRAPPC8, TRIB1, TRIM59, TRIO, TRIR,
TRRAP, TSKU, TSPAN3, TSR1, TTC19, TTC28, TTC8, TTC9C, TTF2, TTK, TTN, TUBA1B, TUBA1C, TUBB4B, TUBB6, TUBGCP4, TUFM, TUT1, TXNRD1, U2AF2, UBA52, UBAP2, UBAP2L, UBE2D3, UBE2I,
UBE2O, UBE2R2, UBE2T, UBE2V2, UBE3A, UBE3C, UBN1, UBR4, UBR5, UBTF, UCK2, UGDH, UHMK1, UNC5B, UPF1, URI1, USP11, USP32, USP8, UTP25, UTP4, VAMP4, VAMP8, VARS1, VARS2,
VCAN, VCL, VCP, VDAC2, VEGFA, VEZT, VGLL4, VIRMA, VMA21, VMP1, VPS26B, VPS29, VPS36, VPS39, WARS1, WASF2, WBP11, WDFY3, WDR1, WDR33, WDR45B, WDR6, WDR73, WDR82, WIPF2,
WNK1, WNT7B, WTAP, XPO6, XRCC6, YAP1, YEATS2, YOD1, YTHDF3, YWHAE, YWHAG, YWHAQ, ZBTB10, ZBTB17, ZBTB20, ZBTB38, ZBTB7A, ZC3H12C, ZC3H13, ZC3H14, ZC3H15, ZC3H4, ZC3H7B, ZCCHC10, ZCCHC14,
ZDHHC18, ZFHX3, ZFHX4, ZFP36L1, ZFP91, ZFPL1, ZFR, ZGRF1, ZHX1, ZIC5, ZKSCAN1, ZMYM2, ZNF142, ZNF143, ZNF195, ZNF202, ZNF207, ZNF217, ZNF268, ZNF292, ZNF326, ZNF329, ZNF362, ZNF367, ZNF410,
ZNF426, ZNF451, ZNF460, ZNF462, ZNF496, ZNF512, ZNF518B, ZNF557, ZNF609, ZNF639, ZNF724, ZNF75A, ZNF766, ZNF770, ZNF827, ZSWIM8, ZWINT, ZXDC, ZZZ3

microRNA: hsa-miR-486-5p
